Organism: Homo sapiens
Source: Enrichr library DisGeNET
Set type: genes associated with a disease
Resource: https://www.disgenet.org

Genes (11):
PEX6 FGFR2 PEX1 TWIST1 PTDSS1 FGFR1 NDUFB11 MBTPS2 KRAS COX7B HCCS

Set: Abnormality of the nasolacrimal system
